PMC9022281-12967 2022 3377 MOESM1 ESM.xlsx-Table S22-Table S22 MR Resluts Of Blood Proteins In AGES Project And Any Stroke NR3C2
Homo sapiens, Enrichr library Rummagene transcription factors

Study: PMC9022281
Set type: gene sets mined from supplementary tables of open-access papers
Resource: https://rummagene.com/

Genes (777):
ABO, ACE, ACHE, ACP1, ACP5, ACP6, ADAM12, ADAM19, ADAM22, ADAM23, ADAMTS13, ADAMTS5, ADGRE2, ADGRE5, ADGRF5, ADH4, ADH5, ADH7, ADIPOQ, AFM, AFP, AGRP, AGT, AHSG, AKR1A1,
AKR1B1, AKR7A2, AKR7A3, AKR7L, ALDH3A1, ALOX15B, ALPG, ALPI, ALPP, AMY1A, AMY1B, AMY1C, AMY2A, AMY2B, ANG, ANGPT1, ANGPTL1, ANGPTL3, ANXA2, ANXA2P2, AOC1, AP1G2, APCS, APLP2, APMAP,
APOA1, APOA5, APOB, APOBEC3B, APOBEC3D, APOBEC3F, APOBEC3G, APOBEC3H, APOE, APOF, APOH, APOL1, APOL2, ARL3, ART3, ART4, ASAH2, ASIP, ASPH, ASPN, ATF6B, ATP1B2, B3GALT6, B3GAT3, B3GLCT,
B3GNT8, B4GALT2, B4GALT6, BCAN, BCHE, BDNF, BOC, BPI, BPIFA2, BPIFB1, BPNT2, BST1, BTD, C1QC, C1QL1, C1QTNF3, C1QTNF5, C1R, C1RL, C2, C3, C4BPA, C5, C7, C8G,
C9, CA1, CA10, CA3, CA6, CA8, CACNA2D3, CALCOCO2, CAPG, CAT, CBLN1, CBR1, CBR3, CCDC126, CCL15, CCL17, CCL18, CCL21, CCL23, CCL25, CCL27, CCL3, CCL3L1, CCL3L3, CCL4,
CCL4L1, CCL4L2, CCL5, CCL7, CCL8, CCN2, CCN4, CCN5, CD109, CD14, CD177, CD200, CD200R1, CD200R1L, CD209, CD274, CD300A, CD300E, CD33, CD48, CD55, CD59, CD5L, CD7, CD8A,
CDCP1, CDH11, CDNF, CDON, CEACAM1, CEACAM21, CEACAM5, CEACAM6, CEACAM7, CEL, CFB, CFH, CFHR1, CFHR2, CFI, CGB1, CGB2, CGB3, CGB5, CGB7, CGB8, CHGA, CHI3L1, CHIT1, CHL1,
CHRDL2, CHST1, CHST11, CHST12, CHST9, CKM, CLEC12A, CLEC1B, CLEC3B, CLEC4C, CLIC5, CLMP, CLN5, CLPS, CNDP1, CNP, CNTFR, CNTN1, CNTN2, CNTN4, CNTN5, CNTNAP2, COCH, COL11A2, COL15A1,
COL18A1, COL6A1, COLEC11, COLEC12, CPA4, CPB1, CPB2, CPNE1, CPQ, CPXM1, CPZ, CREB3L4, CREG1, CRELD1, CRHBP, CRISP2, CRLF1, CROT, CRP, CRTAC1, CRTAM, CRYZ, CSGALNACT2, CSK, CST3,
CST5, CST6, CST7, CTRB1, CTRB2, CTSB, CTSC, CTSD, CTSF, CTSH, CTSS, CTSZ, CXCL11, CXCL16, CXCL5, CXCL6, CYB5D2, CYTL1, DBNL, DCBLD2, DEFB1, DKK1, DKK2, DKK3, DLK1,
DNAJB11, DNER, DPEP1, DPP7, DPT, DSG2, DUT, DYNLL2, EBI3, ECH1, ECM1, EDAR, EFEMP1, EGF, EMILIN3, ENDOU, ENG, ENPP5, ENPP7, ENTPD1, ENTPD5, EPHA1, EPHB2, EPHB6, ERAP1,
ESAM, EVA1C, F11, F13B, F7, FABP1, FAH, FAM151A, FAM171B, FAM177A1, FAM3B, FAM3D, FAS, FCGR2A, FCGR2B, FCGR2C, FCGR3A, FCGR3B, FCN1, FCN2, FCRL1, FCRL2, FCRL3, FCRL5, FETUB,
FGF7, FGFBP3, FGFR3, FGL1, FHIT, FKBP7, FLRT2, FLRT3, FLT4, FMOD, FN1, FOLH1, FOLH1B, FRZB, FSTL1, FTCD, FUT8, GAA, GABARAPL2, GALNT16, GDF15, GDI2, GFRA1, GFRA2, GFRAL,
GGH, GHR, GKN2, GLCE, GLO1, GLTPD2, GNMT, GNPNAT1, GNPTG, GOLM1, GP1BA, GP6, GPC5, GPNMB, GRAMD1C, GSN, GSTM3, GSTO1, GXYLT1, GZMB, GZMH, H6PD, HAVCR1, HAVCR2, HBZ,
HDGF, HDHD2, HGFAC, HIBCH, HP, HPR, HPSE, HRG, HSD17B14, HSP90B1, HSP90B2P, HSPA1A, HSPB1, ICAM1, ICAM5, ICOSLG, IDUA, IFNAR1, IFNLR1, IGDCC4, IGF2R, IGFBP3, IGFBP5, IGFBP7, IGFLR1,
IGLL1, IGLL5, IL10RB, IL11RA, IL12B, IL12RB2, IL15RA, IL16, IL17RD, IL18R1, IL1R1, IL1R2, IL1RAP, IL23R, IL27RA, IL33R, IL36R, IL5RA, IL6R, IL6ST, IL7, IL7R, INPP5B, ISG15, ISLR2,
ITIH1, ITIH2, ITIH3, ITIH5, JAM3, JAML, KDR, KIAA1549L, KIAA2013, KLK10, KLK11, KLK13, KLK14, KLK7, KLK8, KLKB1, KLRB1, KNG1, KYNU, LAG3, LAMC2, LBP, LCT, LEAP2, LECT2,
LEPR, LGALS2, LGALS3, LGALS3BP, LGALS4, LGALS9, LGALS9B, LGALS9C, LGMN, LHB, LILRA1, LILRA2, LILRA3, LILRA4, LILRA5, LILRA6, LILRB1, LILRB2, LILRB5, LIPN, LMAN2L, LMNB1, LPO, LRIG3, LRP11,
LRP12, LRP8, LRRC15, LRRC4C, LSAMP, LTF, LY9, LYVE1, LYZ, MAN1A2, MAN1C1, MAN2B2, MANBA, MANEA, MANF, MANSC1, MANSC4, MAPK13, MASP1, MATN4, MBL2, MDH1, METTL24, MFAP2, MFGE8,
MFRP, MGAT4B, MGP, MIA, MICA, MICB, MIF, MINPP1, MMP1, MMP10, MMP12, MMP3, MMP7, MMP8, MMP9, MPO, MSMB, MST1, MST1L, MTERF1, MTHFS, MXRA7, NAAA, NADK, NAGK,
NAGPA, NCAM1, NCAM2, NCR1, NCR3, NEGR1, NELL1, NEO1, NFASC, NID1, NID2, NLGN2, NMB, NME1-NME2, NME2, NME2P1, NPNT, NPPB, NPTX1, NPTXR, NPW, NQO1, NQO2, NRP1, NRXN3,
NT5C, NTM, NTN1, NTN4, NTNG1, NTRK3, NUDT9, OAF, OBP2A, OBP2B, OLA1, OLFM1, OLFM2, OSCAR, OXT, PAM, PCBD1, PCDH9, PCOLCE, PCOLCE2, PCSK1, PCSK7, PCYOX1, PDCD1LG2, PDCD5,
PDGFD, PDGFRB, PDIA3, PDIA5, PDLIM4, PDXK, PEAR1, PEBP1, PENK, PF4, PF4V1, PGLYRP1, PGLYRP2, PILRB, PIP, PKDCC, PLA2G2A, PLAT, PLAU, PLAUR, PLEKHA7, PLG, PLXNA1, PLXNB2, PLXNC1,
PMEL, PNLIPRP1, PNLIPRP2, PNP, POFUT1, POFUT3, POGLUT1, POGLUT3, POMGNT2, POSTN, PPID, PPIL1, PPT1, PRCP, PRDX6, PREP, PROC, PROK2, PRSS22, PRSS57, PSAP, PSAPL1, PSG1, PSG3, PSG4,
PSG6, PSG7, PSG8, PSG9, PSMB1, PTGDS, PTGFRN, PTGR1, PTPRU, PXDN, PYY, PYY3, PZP, QDPR, QPCT, QPCTL, QSOX1, RAB6B, RARRES1, RARRES2, RBP4, RECQL, REG1A, REG1B, REG3G,
REG4, RELT, RET, RGMA, RIDA, RNASE1, RNASE2, RNASE3, RNASE4, RNASE6, RNPEP, ROR1, RPN1, RRM2B, RSPO3, RSPO4, RTN4R, S100A7, S100A7A, S100A7P3, SAA1, SAA2, SCARA5, SCARF1, SCG3,
SCUBE1, SECTM1, SELL, SELP, SELPLG, SEMA3E, SEMA3G, SEMA4C, SEMA4D, SEMA5A, SERPINA1, SERPINA10, SERPINA11, SERPINA12, SERPINA3, SERPINE2, SERPINF1, SERPING1, SFRP4, SFTPB, SHANK3, SHBG, SHMT1, SIGLEC14, SIGLEC5,
SIGLEC6, SIRPA, SIRPB1, SIRPG, SLAMF7, SLITRK3, SMOC1, SMPD1, SMPDL3A, SNCA, SOD3, SPARCL1, SPATA20, SPINK1, SPINK2, SPINK5, SPINK6, SPINT2, SPINT3, SPOCK2, SPOCK3, SPON1, SPON2, ST3GAL1, ST3GAL6,
SULT2A1, SVEP1, SWAP70, SYT11, TAPBP, TAPBPL, TBCE, TCN2, TEK, TF, TFF1, TGFB1, TGFBI, THBS2, THBS4, TIE1, TIMP2, TIMP3, TIMP4, TIRAP, TMEM106B, TMEM132A, TMEM132C, TMEM132D, TMEM190,
TNC, TNFAIP6, TNFRSF10A, TNFRSF10B, TNFRSF10C, TNFRSF10D, TNFRSF11A, TNFRSF19, TNFSF12, TNFSF12-TNFSF13, TNFSF14, TNXA, TNXB, TPI1, TPSAB1, TPSB2, TPST1, TPST2, TREM1, TREM2, TREML1, TREML2, TXNDC15, TXNDC5, TYMP,
TYRO3, UBASH3B, UGT1A6, ULBP1, ULBP2, ULBP3, UNC5C, UNC5D, UROS, UST, UXS1, VAV1, VEGFA, VEGFC, VIT, VSIR, VWA2, VWC2, VWF, WARS1, WFDC1, WFDC5, WFIKKN1, WFIKKN2, XXYLT1,
YWHAB, ZG16B
